# Conversion disorder

Organism: Homo sapiens
Source: Enrichr library Rare Diseases GeneRIF Gene Lists
Set type: genes associated with a disease
Resource: https://www.ncbi.nlm.nih.gov/gene/about-generif

Genes (122):
- AQP4 (aquaporin 4)
- NAIP (NLR family apoptosis inhibitory protein)
- MYO3A (myosin IIIA)
- CYP21A2 (cytochrome P450 family 21 subfamily A member 2)
- SBDS (SBDS ribosome maturation factor)
- BDNF (brain derived neurotrophic factor)
- ABCD1 (ATP binding cassette subfamily D member 1)
- ITGB3 (integrin subunit beta 3)
- HLA-DQA1 (major histocompatibility complex, class II, DQ alpha 1)
- MAPT (microtubule associated protein tau)
- APOE (apolipoprotein E)
- F7 (coagulation factor VII)
- CYP2A6 (cytochrome P450 family 2 subfamily A member 6)
- VWF (von Willebrand factor)
- PLSCR1 (phospholipid scramblase 1)
- AR (androgen receptor)
- CYP11B2 (cytochrome P450 family 11 subfamily B member 2)
- COMT (catechol-O-methyltransferase)
- OXT (oxytocin/neurophysin I prepropeptide)
- PTGDS (prostaglandin D2 synthase)
- GBA1 (glucosylceramidase beta 1)
- SUCLA2 (succinate-CoA ligase ADP-forming subunit beta)
- RELN (reelin)
- PCCA (propionyl-CoA carboxylase subunit alpha)
- MIR19B1 (microRNA 19b-1)
- AKR1C3 (aldo-keto reductase family 1 member C3)
- FABP2 (fatty acid binding protein 2)
- IGFBP1 (insulin like growth factor binding protein 1)
- IGF1R (insulin like growth factor 1 receptor)
- ITGA2B (integrin subunit alpha 2b)
- NRG1 (neuregulin 1)
- PAH (phenylalanine hydroxylase)
- FBN1 (fibrillin 1)
- DDC (dopa decarboxylase)
- CYP21A1P (cytochrome P450 family 21 subfamily A member 1, pseudogene)
- RAD17 (RAD17 checkpoint clamp loader component)
- HTR2A (5-hydroxytryptamine receptor 2A)
- CEP104 (centrosomal protein 104)
- TP63 (tumor protein p63)
- UBIAD1 (UbiA prenyltransferase domain containing 1)
- GAD2 (glutamate decarboxylase 2)
- YY1 (YY1 transcription factor)
- ABCA12 (ATP binding cassette subfamily A member 12)
- PRL (prolactin)
- DBH (dopamine beta-hydroxylase)
- FMO3 (flavin containing dimethylaniline monoxygenase 3)
- ASS1 (argininosuccinate synthase 1)
- LMNA (lamin A/C)
- SLC6A4 (solute carrier family 6 member 4)
- PKD1 (polycystin 1, transient receptor potential channel interacting)
- PPARD (peroxisome proliferator activated receptor delta)
- PIK3R1 (phosphoinositide-3-kinase regulatory subunit 1)
- HSD17B3 (hydroxysteroid 17-beta dehydrogenase 3)
- CYP11B1 (cytochrome P450 family 11 subfamily B member 1)
- IFNG (interferon gamma)
- HCG9 (HLA complex group 9)
- NPY (neuropeptide Y)
- PANK1 (pantothenate kinase 1)
- IKBKG (inhibitor of nuclear factor kappa B kinase regulatory subunit gamma)
- TCF7L2 (transcription factor 7 like 2)
- NSDHL (NAD(P) dependent 3-beta-hydroxysteroid dehydrogenase NSDHL)
- EXT2 (exostosin glycosyltransferase 2)
- ADSL (adenylosuccinate lyase)
- BRIP1 (BRCA1 interacting DNA helicase 1)
- KLKB1 (kallikrein B1)
- DDX11 (DEAD/H-box helicase 11)
- PFN1 (profilin 1)
- NEFL (neurofilament light chain)
- MTHFR (methylenetetrahydrofolate reductase)
- MMADHC (metabolism of cobalamin associated D)
- SRD5A3 (steroid 5 alpha-reductase 3)
- SRD5A2 (steroid 5 alpha-reductase 2)
- PRNP (prion protein (Kanno blood group))
- F8 (coagulation factor VIII)
- MMP9 (matrix metallopeptidase 9)
- YWHAZ (tyrosine 3-monooxygenase/tryptophan 5-monooxygenase activation protein zeta)
- CYP19A1 (cytochrome P450 family 19 subfamily A member 1)
- APOB (apolipoprotein B)
- ARSK (arylsulfatase family member K)
- NF1 (neurofibromin 1)
- PDCD1 (programmed cell death 1)
- F12 (coagulation factor XII)
- ACVR1 (activin A receptor type 1)
- ABCA1 (ATP binding cassette subfamily A member 1)
- AHCY (adenosylhomocysteinase)
- IRS2 (insulin receptor substrate 2)
- NHS (NHS actin remodeling regulator)
- EXT1 (exostosin glycosyltransferase 1)
- PGM1 (phosphoglucomutase 1)
- IRS1 (insulin receptor substrate 1)
- BLM (BLM RecQ like helicase)
- CYP27B1 (cytochrome P450 family 27 subfamily B member 1)
- POR (cytochrome p450 oxidoreductase)
- UPK1A (uroplakin 1A)
- RBP4 (retinol binding protein 4)
- SMN1 (survival of motor neuron 1, telomeric)
- TREM2 (triggering receptor expressed on myeloid cells 2)
- STAR (steroidogenic acute regulatory protein)
- HBEGF (heparin binding EGF like growth factor)
- AGXT (alanine--glyoxylate aminotransferase)
- MTR (5-methyltetrahydrofolate-homocysteine methyltransferase)
- ZMPSTE24 (zinc metallopeptidase STE24)
- PMVK (phosphomevalonate kinase)
- DIO1 (iodothyronine deiodinase 1)
- ADA (adenosine deaminase)
- AKR1C4 (aldo-keto reductase family 1 member C4)
- HSD17B10 (hydroxysteroid 17-beta dehydrogenase 10)
- CBS (cystathionine beta-synthase)
- MMAB (metabolism of cobalamin associated B)
- LCN2 (lipocalin 2)
- ABCC6 (ATP binding cassette subfamily C member 6)
- PGM3 (phosphoglucomutase 3)
- PRRT2 (proline rich transmembrane protein 2)
- DNAJC12 (DnaJ heat shock protein family (Hsp40) member C12)
- ACE2 (angiotensin converting enzyme 2)
- DIO2 (iodothyronine deiodinase 2)
- APP (amyloid beta precursor protein)
- GABPB1 (GA binding protein transcription factor subunit beta 1)
- GP1BA (glycoprotein Ib platelet subunit alpha)
- CANX (calnexin)
- TPP1 (tripeptidyl peptidase 1)
- PCSK1 (proprotein convertase subtilisin/kexin type 1)
